PMC12103066-FEBS-292-2688-s001.pdf-18-ENSG00000198824_CHAMP1
Homo sapiens, Harmonizome dataset Rummagene Transcription Factor Associations 2026

Study: PMC12103066
Set type: transcription factor
Association: gene-transcription factor associations from automated text-mining of biomedical literature
Measurement: association by text-mining

Genes (31):
- BOD1L1 (biorientation of chromosomes in cell division 1 like 1)
- C3orf38 (chromosome 3 open reading frame 38)
- CCDC93 (CCC complex scaffolding subunit CCDC93)
- CDK15 (cyclin dependent kinase 15)
- DDX51 (DEAD-box helicase 51)
- DGCR2 (DiGeorge syndrome critical region gene 2)
- ECI2 (enoyl-CoA delta isomerase 2)
- EXOC3 (exocyst complex component 3)
- FNDC3A (fibronectin type III domain containing 3A)
- GFPT1 (glutamine--fructose-6-phosphate transaminase 1)
- IMP3 (IMP U3 small nucleolar ribonucleoprotein 3)
- LRRK1 (leucine rich repeat kinase 1)
- MT1E (metallothionein 1E)
- NAP1L1 (nucleosome assembly protein 1 like 1)
- PSMD9 (proteasome 26S subunit, non-ATPase 9)
- RAP1A (RAP1A, member of RAS oncogene family)
- RFC2 (replication factor C subunit 2)
- RIN1 (Ras and Rab interactor 1)
- RNF26 (ring finger protein 26)
- SH2B3 (SH2B adaptor protein 3)
- SLC4A2 (solute carrier family 4 member 2)
- SLC9D1 (solute carrier family 9 member D1)
- SMTN (smoothelin)
- SNAP23 (synaptosome associated protein 23)
- STAT5B (signal transducer and activator of transcription 5B)
- TBC1D8B (TBC1 domain family member 8B)
- TMEM245 (transmembrane protein 245)
- UBL3 (ubiquitin like 3)
- UTP3 (UTP3 small subunit processome component)
- XPO7 (exportin 7)
- ZBTB21 (zinc finger and BTB domain containing 21)
